# Paget disease of bone 6

Organism: Danio rerio
Source: Alliance of Genome Resources disease annotations
Evidence codes: IEA electronic annotation

A Paget's disease of bone that is characterized by adult onset of bone pain associated with polyostotic bone lesions primarily affecting the axial skeleton and that has material basis in heterozygous mutation in the ZNF687 gene on chromosome 1q21.

Associated genes (2):
- znf687a (zinc finger protein 687a): implicated via orthology, IEA based on ZNF687 (Hsa)
- znf687b (zinc finger protein 687b): implicated via orthology, IEA based on ZNF687 (Hsa)

Identifier: DOID:0081369
Synonyms: Paget's disease of bone 6; PDB6; ZNF687-related condition
Parent terms: is a autosomal dominant disease; is a Paget disease of bone
